GO term: regulation of female receptivity
Species: Mus musculus
Database: Gene Ontology annotations
Description: Any process that modulates the frequency, rate or extent of the willingness or readiness of a female to receive male advances.
Identifier: GO:0045924
Parent terms: is a female mating behavior; is a regulation of biological quality
Child terms with annotated genes: negative regulation of female receptivity (4); positive regulation of female receptivity (6)
Aspect: biological process
Evidence codes: IEA electronic annotation; IMP mutant phenotype

Genes annotated directly (3):
- Drd5 (dopamine receptor D5): acts upstream of or within, IMP PMID:15696326
- Thra (thyroid hormone receptor alpha): involved in, IEA
- Thrb (thyroid hormone receptor beta): involved in, IEA

Further genes annotated to more specific terms (8):
Avp, Avpr1a, Ncoa1, Esp1, Ppp1r1b, Oxt, Vmn2r116, Ncoa2
